# BL3069 (DDX20)

Organism: Homo sapiens
Source: Harmonizome dataset NURSA Protein Complexes
Set type: protein complex
Association: protein-protein complex associations by identification of protein in complex recovered using IP-MS
Measurement: protein complex by immuno-precipitation followed by mass spectrometry

Genes (35):
- CDC42BPB (CDC42 binding protein kinase beta)
- CLTC (clathrin heavy chain)
- DCD (dermcidin)
- DDX20 (DEAD-box helicase 20)
- DDX21 (DExD-box helicase 21)
- EEF1A1 (eukaryotic translation elongation factor 1 alpha 1)
- FAM120B (family with sequence similarity 120 member B)
- GCKR (glucokinase regulator)
- GEMIN4 (gem nuclear organelle associated protein 4)
- GEMIN5 (gem nuclear organelle associated protein 5)
- HJV (hemojuvelin BMP co-receptor)
- HNRNPK (heterogeneous nuclear ribonucleoprotein K)
- HSPA1A (heat shock protein family A (Hsp70) member 1A)
- HSPA8 (heat shock protein family A (Hsp70) member 8)
- HSPB1 (heat shock protein family B (small) member 1)
- LAMA1 (laminin subunit alpha 1)
- LMNA (lamin A/C)
- NPM1 (nucleophosmin 1)
- PFKL (phosphofructokinase, liver type)
- PPM1D (protein phosphatase, Mg2+/Mn2+ dependent 1D)
- RUVBL2 (RuvB like AAA ATPase 2)
- SEPTIN2 (septin 2)
- SEPTIN9 (septin 9)
- SF3B3 (splicing factor 3b subunit 3)
- SMN2 (survival of motor neuron 2, centromeric)
- SNRPB (small nuclear ribonucleoprotein polypeptides B and B1)
- STRAP (serine/threonine kinase receptor associated protein)
- TFAP2A (transcription factor AP-2 alpha)
- TOP2A (DNA topoisomerase II alpha)
- TRPM8 (transient receptor potential cation channel subfamily M member 8)
- TUBA1C (tubulin alpha 1c)
- TUBB (tubulin beta class I)
- TUBB4B (tubulin beta 4B class IVb)
- WTAP (WT1 associated protein)
- ZNF780A (zinc finger protein 780A)
